Diffuse Bipolar 4 cell - Eye
Homo sapiens, Enrichr library HuBMAP ASCTplusB augmented 2022

Set type: marker genes of a cell type
Resource: https://hubmapconsortium.github.io/ccf-asct-reporter/

Genes (104):
- TNS2 (tensin 2)
- RSRP1 (arginine and serine rich protein 1)
- KIAA1328 (KIAA1328)
- SIGLEC8 (sialic acid binding Ig like lectin 8)
- UAP1 (UDP-N-acetylglucosamine pyrophosphorylase 1)
- ANKS1B (ankyrin repeat and sterile alpha motif domain containing 1B)
- EPS8 (EGFR pathway substrate 8, signaling adaptor)
- TMC2 (transmembrane channel like 2)
- FAM135B (family with sequence similarity 135 member B)
- NPFFR1 (neuropeptide FF receptor 1)
- ADAMTSL3 (ADAMTS like 3)
- SRGAP3 (SLIT-ROBO Rho GTPase activating protein 3)
- RPS4XP5 (ribosomal protein S4X pseudogene 5)
- MYLK3 (myosin light chain kinase 3)
- GVQW1
- PAPSS2 (3'-phosphoadenosine 5'-phosphosulfate synthase 2)
- AL365202.1
- MIPOL1 (mirror-image polydactyly 1)
- SCN1A (sodium voltage-gated channel alpha subunit 1)
- RGSL1 (regulator of G protein signaling like 1)
- SLFN12L (schlafen family member 12 like)
- PDE6A (phosphodiesterase 6A)
- ARHGAP15 (Rho GTPase activating protein 15)
- UNC13C (unc-13 homolog C)
- FRRS1L (ferric chelate reductase 1 like)
- ONECUT3 (one cut homeobox 3)
- RP1-76C18.1
- INTU (inturned planar cell polarity protein)
- CADPS (calcium dependent secretion activator)
- RP5-1063M23.3
- RP11-646I6.3
- BTN3A3 (butyrophilin subfamily 3 member A3)
- TTC6 (tetratricopeptide repeat domain 6)
- ITK (IL2 inducible T cell kinase)
- PCDH15 (protocadherin related 15)
- SEC14L3 (SEC14 like lipid binding 3)
- AC000367.1
- EPPIN (epididymal peptidase inhibitor)
- RP11-484L7.2
- MAK (male germ cell associated kinase)
- TRAK2 (trafficking kinesin protein 2)
- SPATA6L (spermatogenesis associated 6 like)
- FGF13 (fibroblast growth factor 13)
- NOPCHAP1 (NOP protein chaperone 1)
- AP002962.1
- CACNA1G (calcium voltage-gated channel subunit alpha1 G)
- NTRK3 (neurotrophic receptor tyrosine kinase 3)
- KLRD1 (killer cell lectin like receptor D1)
- AC002429.5
- AC008072.1
- CDH12 (cadherin 12)
- SLITRK5 (SLIT and NTRK like family member 5)
- FAM186A (family with sequence similarity 186 member A)
- P2RY13 (purinergic receptor P2Y13)
- CALN1 (calneuron 1)
- CSMD3 (CUB and Sushi multiple domains 3)
- RAX2 (retina and anterior neural fold homeobox 2)
- TTYH1 (tweety family member 1)
- DDX60L (DExD/H-box 60 like)
- SRPX (sushi repeat containing protein X-linked)
- ADAM32 (ADAM metallopeptidase domain 32)
- RFX4 (regulatory factor X4)
- NOS1 (nitric oxide synthase 1)
- LRRTM2 (leucine rich repeat transmembrane neuronal 2)
- ADCY2 (adenylate cyclase 2)
- AMER3 (APC membrane recruitment protein 3)
- ENPP6 (ectonucleotide pyrophosphatase/phosphodiesterase 6)
- NPAP1 (nuclear pore associated protein 1)
- B3GAT1 (beta-1,3-glucuronyltransferase 1)
- INSYN2A (inhibitory synaptic factor 2A)
- MCF2L2 (MCF.2 cell line derived transforming sequence-like 2)
- HCN1 (hyperpolarization activated cyclic nucleotide gated potassium channel 1)
- RP11-124L9.2
- WDPCP (WD repeat containing planar cell polarity effector)
- RP11-1264N5.1
- ADH4 (alcohol dehydrogenase 4 (class II), pi polypeptide)
- KDELR3 (KDEL endoplasmic reticulum protein retention receptor 3)
- SERPINB10 (serpin family B member 10)
- LINC02898 (long independently transcribed non-coding RNA 2898)
- ST18 (ST18 C2H2C-type zinc finger transcription factor)
- MBNL1 (muscleblind like splicing regulator 1)
- GTF2IP7 (general transcription factor IIi pseudogene 7)
- ATP9B (ATPase phospholipid transporting 9B)
- PLEKHD1 (pleckstrin homology and coiled-coil domain containing D1)
- SLC25A43 (solute carrier family 25 member 43)
- DNAH2 (dynein axonemal heavy chain 2)
- TOGARAM2 (TOG array regulator of axonemal microtubules 2)
- POU5F2 (POU domain class 5, transcription factor 2)
- DCDC1 (doublecortin domain containing 1)
- ACSM2A (acyl-CoA synthetase medium chain family member 2A)
- L3HYPDH (trans-L-3-hydroxyproline dehydratase)
- CTD-2311M21.2
- CCDC144CP (coiled-coil domain containing 144C, pseudogene)
- KIR3DX1 (killer cell immunoglobulin like receptor, three Ig domains X1 (pseudogene))
- RDH16 (retinol dehydrogenase 16)
- GRM7 (glutamate metabotropic receptor 7)
- LRRC74B (leucine rich repeat containing 74B)
- PRKCA (protein kinase C alpha)
- RPAP2 (RNA polymerase II associated protein 2)
- MGAT4C (MGAT4 family member C)
- DNAH7 (dynein axonemal heavy chain 7)
- KBTBD12 (kelch repeat and BTB domain containing 12)
- SLC14A2 (solute carrier family 14 member 2)
- HP (haptoglobin)
